Compound: PD128446
Species: Homo sapiens
Database: Probes & Drugs

Targets (5):
- AKR1A1 (aldo-keto reductase family 1 member A1): biochemical pActivity 4.95
- AKR1C1 (aldo-keto reductase family 1 member C1): biochemical pActivity 7.24
- AKR1C2 (aldo-keto reductase family 1 member C2): biochemical pActivity 7.16
- AKR1C3 (aldo-keto reductase family 1 member C3): biochemical pActivity 4.03
- AKR1C4 (aldo-keto reductase family 1 member C4): biochemical pActivity 4.62
